GO term: negative regulation of neutrophil activation
Species: Mus musculus
Database: Gene Ontology annotations
Description: Any process that stops, prevents or reduces the frequency, rate or extent of neutrophil activation.
Identifier: GO:1902564
Synonyms: down regulation of neutrophil activation; down-regulation of neutrophil activation; downregulation of neutrophil activation
Parent terms: is a negative regulation of leukocyte activation; is a regulation of neutrophil activation
Regulates: negatively regulates neutrophil activation
Aspect: biological process
Evidence codes: IDA direct assay; IEA electronic annotation; IMP mutant phenotype; ISO sequence orthology; ISS sequence or structural similarity

Genes annotated directly (6):
- Cd300a (CD300A molecule): involved in, ISO
- Clec12a (C-type lectin domain family 12, member a): involved in, IDA PMID:24631154; IMP PMID:39143217; IEA; ISO
- Grn (granulin): involved in, ISS; IEA; ISO
- Ptpn11 (protein tyrosine phosphatase, non-receptor type 11): involved in, IEA; ISO
- Ptpn6 (protein tyrosine phosphatase, non-receptor type 6): involved in, IEA; ISO
- Src (src proto-oncogene, non-receptor tyrosine kinase): acts upstream of or within, ISO | involved in, IEA; ISO
